anchor cell fusion defective
Caenorhabditis elegans, WormBase phenotype annotations

Any perturbation that disrupts the fusion between the anchor cell and the surrounding utse syncytium. Such variations result in the loss of uterine-vulval connectivity and continuity.

Identifier: WBPhenotype:0001508
Parent terms: is a cell fusion variant; is a vulva uterus connection defective

Genes whose perturbation gives this phenotype (9):
- aff-1 (Cell fusion protein aff-1): (RNAi) WBPaper00029363; (RNAi) WBPaper00045833
- egl-13 (HMG box domain-containing protein;Transcription factor egl-13): (allele) WBPaper00003386
- egl-38 (Paired box protein 5 homolog): (allele) WB:WBVar00089608
- lin-11 (Protein lin-11): (allele) WBPaper00005357
- nhr-67 (Nuclear hormone receptor family member nhr-67): (allele) WBPaper00039839
- vrk-1 (Serine/threonine-protein kinase VRK1): (allele) WBPaper00049173
- ZC247.1 (63 kDa sperm flagellar membrane protein): (allele) WBPaper00005357
- ZC247.2 (DUF4704 domain-containing protein): (allele) WBPaper00005357
- ZC247.6 (ncRNA): (allele) WBPaper00005357
